DH domain binding (GO:0097161)
Mus musculus, miEAA, GO Annotations indirect mature

microRNAs (20):
mmu-let-7b-5p, mmu-miR-149-5p, mmu-miR-181a-5p, mmu-miR-27a-3p, mmu-miR-27b-3p, mmu-miR-30e-5p, mmu-miR-329-3p, mmu-miR-362-3p, mmu-miR-466d-5p, mmu-miR-466f-3p, mmu-miR-466i-3p, mmu-miR-466i-5p, mmu-miR-466k, mmu-miR-466l-5p, mmu-miR-466m-3p, mmu-miR-466o-3p, mmu-miR-672-5p, mmu-miR-673-5p, mmu-miR-694, mmu-miR-872-5p
